# mmu-miR-5112

Organism: Mus musculus
Source: DIANA-TarBase v9

Targets supported by HITS-CLIP (2):
Ei24, Ubr2
